# NT5DC2

Organism: Homo sapiens
Source: Harmonizome dataset Pathway Commons Protein-Protein Interactions
Set type: interacting protein
Association: protein-protein associations from low-throughput or high-throughput protein-protein interaction data
Measurement: association by data aggregation

5'-nucleotidase domain containing 2.  (NCBI Entrez Gene Database, 64943)

Genes (41):
ABCB6, ALDH6A1, ANKRD13A, BIRC2, CARS2, CLPB, CSTF1, CUL3, DDX5, DIABLO, DZIP3, EEF1A1, ETF1, GLUD2, IRAK1, IRAK2, ITCH, KIFC1, MAGED1, NEDD4L, PDIA5, PEG10, PKP2, PRORP, RARS2,
RLIM, RTCB, SARS2, SHMT2, TCAF1, TERF2, TOLLIP, TOM1L1, TRAF1, TRAF2, TRMT10C, TSG101, TUFM, UBC, WRNIP1, XIAP

Link: http://www.ncbi.nlm.nih.gov/gene/64943
